# ZFC3H1 (zinc finger C3H1-type containing)

Organism: Homo sapiens
Source: ChIP-Atlas target genes
Method: ChIP-seq peaks within 1 kb of the transcription start site, averaged over public experiments; at most 1,000 genes are listed

Genes ranked by mean peak score (1000):
SPATC1L, DNM2, SP2, RFX1, RAB5B, EVI5L, ZNF687, NLK, OSBP, SP1, CIC, SLC25A25, NAIF1, FBH1, ANKRD16, ANKHD1-EIF4EBP3, ANKHD1, HNRNPL, MTRNR2L2, GPR108, LRCH4, FBXO24, MAF1, PGAM1, TOM1L2,
DRC3, ATP5F1B, ZSWIM3, ACOT8, FLAD1, MTRNR2L8, DCAF7, KHSRP, GATAD2A, ZNF143, TMEM60, PHTF2, TEPSIN, NDUFAF8, KDM4B, CYTH2, ABHD2, TMEM160, TOM1, EIF2AK3, HBP1, ALKBH7, H2AZ2, IFT27, AK2,
RAB11B, G3BP1, SPAG7, PRMT1, TRAF2, STT3A, NFE2L1, PRKACA, ZSWIM4, KAT6B, HNRNPC, STIP1, RGPD2, RGPD1, PODNL1, HDGFL2, DCAF15, KCTD2, ATP5PD, ENSA, SPSB3, PABPN1, JUP, FRYL, ZNF654,
CGGBP1, PWWP2A, PGK1, DCTN4, TCERG1, KMT5C, ELMO2, TRIM45, EIF4A1, TCF3, TOMM40, MTOR, NFATC2IP, BPGM, TBC1D10B, MYL11, NFIA, RNF5, AGPAT1, RAB40C, RBM15, CCDC61, DCUN1D4, GBF1, C5orf34,
SLC25A42, MRTFA, JPT2, ZMYM5, CNOT3, DNAJB5, PPM1B, NF2, CEP131, MTMR12, MAGI3, ACAP2, ZBTB18, ZSCAN20, AP2A1, FRMD5, USF3, DROSHA, C5orf22, TMEM205, CCDC159, C22orf39, MPV17L2, ISOC2, PROSER3,
HSPB6, ZMYM2, ACTR1A, ANP32E, LENG1, CENPA, SNRNP25, POLR3K, PANK2, KAT7, OPA3, MLLT1, ITFG2, UBP1, PAIP2B, HACL1, BTD, SIN3A, ZBTB3, ZNF691, ZNF564, ANKRD39, JPT1, SWSAP1, GTF3C5,
MYH10, ZNF77, AKTIP, DAPK3, MACO1, RAB4B, VCP, YIF1A, KATNB1, LOC101927572, ALKBH6, COPZ1, PPP2R5A, ZNF44, BCAS3, MAP3K3, MSANTD4, ZFYVE21, XRCC3, PRADC1, CCT7, COQ8A, INPP5B, HMGCS1, GLRX5,
TMSB4Y, TCF19, CCHCR1, SDF2L1, HOOK1, KANSL1, STX5, RPL18A, GNA12, TUBB4B, RAB39A, GRK6, PPP1R3F, SPC24, SIVA1, SCAI, CANX, NEMP1, ZNF574, ATG9A, ANKZF1, ZNF416, PAF1, OGDH, ATF7-NPFF,
ATF7, SAP30L, GATAD2B, TNRC6B, RAB40B, SLC25A28, HIBADH, PPP2R1A, SCAP, PGAP2, DPH2, HNRNPA1, CBX5, RGMB, RAB3A, ZNF443, NUMB, MTRNR2L9, ZNF555, TMEM53, ARMH1, TAF1C, NGDN, PTBP1, SLX1B,
SLX1A, BOLA2B, BOLA2-SMG1P6, BOLA2, ANAPC15, SHKBP1, PACSIN2, CDR2, LRRC45, CENPX, CAMTA1, MSMO1, CFAP20, DDX49, COPE, WBP1L, OSBPL2, PPP6R3, LMBR1L, XPO1, GOLPH3L, WBP11, C12orf60, ZNF595, SPRYD3,
C9orf85, ABHD17B, PIN1, RBM42, LIN37, ELAC2, FMNL3, GTPBP1, SLC2A8, SHC1, CKS1B, DNAJC14, PDCD11, ATP5MK, PCYOX1L, GET3, NRL, DCAF11, ZNF775, PDXP, DOLPP1, IP6K1, MYH9, TDRKH, DPH7,
ACTL6A, ANKRD54, TIMMDC1, ZBTB5, ABCB8, ATP6AP2, XRCC4, TMEM167A, MIEF2, INIP, STAT3, SRGAP2, RUMY1, ENTPD7, INCENP, LARP4B, ADRM1, NR2C2, LIMD1, MTRNR2L10, PSMA5, TRIM35, PTK2B, LINC02210-CRHR1, UBE2C,
NUDT2, KIF24, NDUFS8, HNRNPUL1, RPS20, EHBP1, ZNF530, SRGAP2C, RUMY2, HYCC1, TPCN1, DRC10, CHLSN, NCAM2, MRPL28, TMEM94, FAM222B, MLH1, EPM2AIP1, ACYP1, RRBP1, HIP1, SNX16, ZGPAT, RFWD3,
RUMY3, ARFRP1, MXD4, DIAPH3, RBM4, MVK, LAMP1, TMEM38A, SMIM7, TSACC, GOLGB1, DRG2, CCT3, MFSD12, HDAC4, ATP5MC1, TMX2, MED19, FAM161A, DDX39A, PLAG1, OGFOD1, NUDT21, MED30, CHCHD7,
CYLD, DNAL4, UVRAG, RBM27, INTS3, KCTD7, WDR70, SELENOO, FAAP24, CEP89, H4C12, ANP32A, TXNL4B, DHX38, MTMR4, YBX1, TOP2A, KPNB1, SARNP, ORMDL2, CKAP2L, OTUD5, HINT2, SRGAP2B, POLR1D,
LNX2, FOXK2, RUMY4, SMARCA2, ZBTB20, PRRC2B, SLF2, NDUFS7, ASF1B, FAM76A, SFXN5, COX14, MON1B, RUVBL1, PDIA6, PCF11, KMT5A, USP22, RUVBL2, KANK3, GYS1, FAM156A, SPTLC2, SZT2, OTUB2,
MED8, WDCP, LAMTOR4, SLC52A2, NOC3L, FBXL6, ATP5IF1, MANF, UTP23, POLR3GL, ETV5, ANKRD34A, UACA, FICD, STK40, LTN1, WDR37, HSPA5, GBA1, BAIAP2, MECP2, ERI3, CHD8, YJU2, SKA2,
RAB5C, PRR11, KHDC4, YWHAQ, LAS1L, SESN1, CEBPG, MIIP, BAZ1B, PRDM7, P4HB, GPR180, ZSCAN32, ZNF174, RTRAF, TTLL5, ERG28, AKT1S1, ZNF91, MTRR, LAPTM4A, FASTKD3, CBLB, RHPN1, PKNOX1,
CHCHD3, CCDC137, TMTC4, TMA7, CCDC51, ZNF776, ZC3H6, RNF4, ZNF805, HGS, ARL16, SFPQ, MCM3, TRIB1, TRAF7, PRPF8, CEP68, TRIM68, SEC11A, ZNF823, ATP6V0A2, TXNDC16, GPR137C, MAPK8IP3, RASSF7,
LMNTD2, IFI27L1, GOT1, FAR1, DDX24, ORC2, ZSWIM1, TESK2, HUS1, VBP1, ZNF407, LCA5, TARS1, MTMR14, GLCCI1, HCCS, POLM, PHB2, NABP2, SLC35A3, MEGF9, ROGDI, PIGM, IDI1, ESR2,
CS, SUN1, SEL1L, RTN4, ACTR2, WFS1, CCDC102A, ZBTB7B, ARL17B, ARL17A, TECPR1, CNOT1, TYW1B, RPL37, POLR2J3, NXT1, ING1, OS9, KIF1B, CCNL2, ITGB3BP, EFCAB7, SSBP1, PGP, HIKESHI,
PDP2, PAAF1, COA4, SAMD4B, IER5L, RAB8A, ZNF774, MXD1, TSTD2, RPS7, NCBP1, H4C11, ABCA7, ZNF419, PGD, CREBRF, AZU1, ALG10B, NUP107, TANGO2, SIRT2, NFKBIB, MAP3K9, EDF1, ARVCF,
PCNX3, GINS2, DNAAF3, DCAF4, HAPSTR1, PCYT1A, MRPL34, HLTF, SAMTOR, ABHD8, TP53BP1, SPRING1, RNFT2, PC, FRA10AC1, FAM111B, MTF2, GTPBP6, MARCHF2, EFNB2, ACTN1, WASHC3, NUDC, GPR137, EXOC4,
CHD6, RGS9BP, PDE6D, MIS12, DERL2, COPS7B, COPG2, ANKRD27, RSBN1L, HRAS, DCLRE1B, AP4B1, GSTO2, KCTD9, CDCA2, SETD3, RRAGC, RARS2, ORC3, GTPBP3, CCNK, BMAL1, ZNF584, ZNF417, SNRPD3,
GUCD1, CDK5RAP3, TTI1, RPRD1B, KANSL2, DDX19B, AARS1, ZNF57, SETD5, NUF2, TRAPPC6A, GDI2, ELAVL1, CASC3, BLOC1S3, TRIP4, TSR3, RPL38, GNPTG, BBS12, ZNF138, GNA11, ZNF17, PPP2R5E, LRRC37A3,
HNRNPH1, FBXO8, CEP44, ATP6V1E1, ZNF273, PRPF40A, NOTCH2, NCK1, ARL6IP6, MRPS33, C19orf53, TBC1D22A, ONECUT2, NFYC, MRPL20, JMJD8, PHPT1, LMTK2, H4C15, H4C14, CCDC146, TTBK2, INKA2, DDX20, DHCR7,
CNPY3, VPS4B, PPFIBP1, KDM4D, CWC15, TRAFD1, STAT2, STARD3NL, SF3A3, TMEM9, TBCE, FLYWCH2, WDR81, TPRN, SIPA1L2, CHCHD2, WIPI1, UBALD2, SNX12, KDM3B, METTL13, ZNF367, POLRMT, VPS33A, TRIP13,
TIMM44, MSTO1, BRD9, YJU2B, ZRANB3, SLC39A1, RCOR3, R3HDM1, CREB3L4, WBP1, COPS7A, SNRPA, MCM7, DAZAP2, COMTD1, ACTMAP, AP4M1, ZNF324B, TRMT2A, RANBP1, HEXA, CSNK1G1, VPS35, TOMM40L, TMEM218,
SNRNP200, RPUSD1, RHOT2, RAD54L, CHTF18, BCL7B, RBM14-RBM4, RBM14, FKBP5, ELAVL2, VAMP1, SLC25A44, RPLP0, POU3F1, PCLAF, ERCC2, CRBN, ATP7B, ALG11, SOCS5, SFXN3, SEPHS2, PDZD7, ZZZ3, TRMU,
DDX11, CTPS1, PNPO, HOMEZ, DUSP10, PYCR2, IRX5, ZFP91, TTC9C, TMEM101, SURF6, SAXO6, LPXN, HNRNPUL2, COG3, ZNF587, THEM4, RFX2, ZNF597, WDR74, PRKD2, NR3C2, NDUFB7, NAXD, NAA60,
TSLIG3C, DDOST, CALR, SLC41A1, PNKP, PFN4, FAM228B, UNG, TPRKB, RPS14, PMF1-BGLAP, PMF1, OTX1, NEK2, ANKRD40, TYW1, TMUB2, USP16, STARD7, FKBP8, TROAP, RPN2, MROH8, MOSPD2, LMO4,
FANCB, DHX30, ZNF76, POLR2J, NOL7, HYKK, GALNT18, DPY19L4, ATP5F1E, TMEM170A, ZER1, TMEM33, ING4, SELENOI, DGCR8, ATMIN, ADGRF3, VKORC1, SLC45A4, SLC39A3, HINFP, GNAI2, CCZ1B, ACTR1B, PLGRKT,
MED23, SELENOF, RGP1, PSMD11, POLDIP3, NLE1, MTFR2, MEIS1, HS2ST1, GBA2, CLPTM1L, ZNF101, STOML2, SLC15A4, NSDHL, MRPL37, EEFSEC, CYB5R5, CETN2, CCDC83, ARFGAP2, TSPAN31, TPRG1L, TAGLN2, RCN2,
MBTPS2, LLGL1, ZNF460, OSBPL3, KLHL25, ZNF384, RMI2, MRPL39, IVD, ZCCHC14, YPEL2, WDR3, UGGT1, SLC44A1, SDE2, NAGPA, NACA, GFM1, GDAP2, COA6, ZNF211, ZDHHC9, WDR45, WASHC2C, TOR1AIP1,
RABGAP1, PRPF6, PRKCZ, PPIA, PEF1, ERCC5, DCTN3, ZDHHC13, RPS6KA5, MSH5, MPHOSPH8, HDAC1, DGLUCY, ARHGEF9, AKAP13, WDR6, PNN, NOTCH2NLB, BECN1, ZNF16, WHAMM, TSPAN10, TMEM45A, TGFBR3, RBBP5,
NPLOC4, NOTCH2NLC, NOM1, EIF2D, AMDHD2, ZNF680, IL17RD, COX16, ATF6B, TMBIM6, SARS2, SAMM50, MRPS12, MEAK7, MAML2, DUSP13B, COPS3, CLUH, CDC25A, BUB3, RAD51AP1, NUP155, MRPS10, ELK1, CREB3L2,
CACNA1G, FERRY3, POLR3A, GNAL, FXN, BABAM1, ZCCHC17, ZBED5, XAB2, UBXN6, TRAPPC11, TEN1, SNRNP40, RWDD4, METTL23, KCNAB2, JMJD6, FGF22, DHX8, DNAAF8, MTRFR, BLM, ANKS3, ANAPC5, ACOX1,
TMEM161B, SMAD2, RCOR1, MRPS23, DPY19L3, DISP1, ATP6AP1, TULP3, PSMC3, PF4, PCBP2, ZNF714, PARL, DDA1, SHPK, LUC7L2, GTF2H4, EIF1, DERA, CTNS, ZNF740, SNAP47, MAML1, JMJD4, SLX9,
EMC9, CSAD, AURKAIP1, ZFAND2A, UGP2, TRAIP, TOP3B, SLC24A1, SCRN2, INTS14, ZBTB43, TMCC2, SEC61G, POLR2C, OSMR, MTHFD2, KDM5A, KCTD5, CCDC77, MIGA1, HSP90B1, HSCB, CHEK2, CFAP36, ZSCAN9,
ZNF543, RBM8A, INTS1, H4C3, ERLEC1, DMAP1, ASB3, AKAP8, SEC22B, COMMD2, AHCY, MRPL58, ZC3H10, RASA4B, KLHL20, HES3, EXOSC6, EPHB3, ACAA1, WASHC2A, SSR3, MICALL2, IL6ST, FH, CHMP2A
